Organism: Canis lupus familiaris
Source: Gene Ontology annotations
Aspect: biological process
Further genes annotated only to more specific terms: 739
Evidence codes: IBA biological aspect of ancestor; IEA electronic annotation; ISS sequence or structural similarity

Genes annotated directly (2):
- ERBB2 (erb-b2 receptor tyrosine kinase 2): involved in, ISS
- MAPK14 (mitogen-activated protein kinase 14): involved in, ISS; IBA; ISS PMID:7914033

Genes annotated directly: involved in, IEA (235):
A0A8I3MLJ8, A0A8I3MLK3, A0A8I3NGE7, A0A8I3NLZ1, A0A8I3PI79, A0A8I3QT53, ABL1, ABR, ADCY1, ADCY10, ADCY2, ADCY3, ADCY4, ADCY5, ADCY6, ADCY7, ADCY8, ADCY9, ARHGEF12, ARHGEF3, ARHGEF4, ARHGEF5, ARHGEF6, ARHGEF7, ASB1,
ASB10, ASB11, ASB13, ASB14, ASB15, ASB16, ASB17, ASB18, ASB2, ASB3, ASB4, ASB5, ASB6, ASB7, ASB8, BCR, BID, BLNK, BMX, BRSK1, BRSK2, BTK, CAB39, CAB39L, CAMK1,
CCDC68, CHEK1, CISH, CLNK, CRKL, CSK, CSPG4, CXCL8, DAPK1, DCDC1, DCDC2, DCDC2B, DCDC2C, DCLK1, DCLK2, DCX, DDIT3, DEPDC1, DEPDC1B, DEPDC5, DEPDC7, DEPTOR, DLC1, DNMBP, DVL1,
DVL2, DVL3, ECT2, FLCN, GPR155, GUCY1A1, GUCY1A2, GUCY1B1, GUCY2C, GUCY2D, GUCY2F, HCK, IKBKE, ITK, KCTD9, LAT, LATS1, LATS2, LCK, LOC119867035, MAP3K12, MAP3K13, MAP3K19, MAP3K2, MAP3K20,
MAP3K4, MAP4K3, MARK1, MAVS, MCF2, MCF2L, MELK, MVP, MYADM, MYLK3, MYO9A, MYO9B, MYZAP, NEK11, NET1, NEURL2, NFAM1, NOTCH2, NPR1, NPR2, NR4A3, NRG1, NRG3, NUAK1, NUAK2,
NWD1, PDCD10, PIKFYVE, PINK1, PLCB1, PLCB2, PLCB3, PLCB4, PLCD1, PLCD3, PLCD4, PLCE1, PLCG1, PLCG2, PLCH1, PLCH2, PLCL1, PLCL2, PLCZ1, PLD1, PLD2, PLEK, PLEK2, PPM1F, PPP1R1C,
PREX1, PREX2, PRKAA2, PRKAG2, PRKG2, PRNP, PSEN1, PSEN2, PTPN6, RAB40B, RAB40C, RAPGEF3, RAPGEF4, RAPGEF5, RASA2, RASA3, RASA4B, RASAL1, RASGRF1, RELA, RGS11, RGS6, RGS7, RGS9, RIPK1,
RIPK3, RIPK4, RIT2, RNF7, RP1, RP1L1, RPS6KA1, RPS6KA2, RPS6KA3, RPS6KA5, RPS6KA6, RRAGA, SCG2, SGK2, SH3BP5, SHC1, SHC2, SHC3, SHC4, SMAD4, SNRK, SOCS2, SOCS3, SOCS4, SOCS5,
SOCS6, SOCS7, SPHK2, SPSB2, SPSB4, SRPK1, SRPK2, STK11, STK17A, STK3, SYK, TEC, TERF2IP, TGFBR3, TIAM1, TIAM2, TLK1, TLK2, TLR3, TRANK1, TSSK1, TSSK2, TSSK3, TSSK4, TSSK6,
TUFT1, TYK2, VAV1, VAV2, VAV3, VSIG10, WFS1, WNT11, WSB1, ZAP70

Genes annotated directly: involved in, IBA (57):
- A0A8I3NHW4
- A0A8I3PNN9
- AKT3 (AKT serine/threonine kinase 3)
- APBB1IP (amyloid beta precursor protein binding family B member 1 interacting protein)
- DGKE (diacylglycerol kinase epsilon)
- DGKG (diacylglycerol kinase gamma)
- DGKQ (diacylglycerol kinase theta)
- GMIP (GEM interacting protein)
- GRB10 (growth factor receptor bound protein 10)
- GRB14 (growth factor receptor bound protein 14)
- GRB7 (growth factor receptor bound protein 7)
- HMGA1 (high mobility group AT-hook 1)
- IRAK1 (interleukin 1 receptor associated kinase 1)
- LRR1 (leucine rich repeat protein 1)
- LRRC18 (leucine rich repeat containing 18)
- LRRC2 (leucine rich repeat containing 2)
- LRRC30 (leucine rich repeat containing 30)
- LRRC39 (leucine rich repeat containing 39)
- LRRC40 (leucine rich repeat containing 40)
- LRRC57 (leucine rich repeat containing 57)
- LRRC58 (leucine rich repeat containing 58)
- LRRC59 (leucine rich repeat containing 59)
- LRRC69 (leucine rich repeat containing 69)
- LRRIQ4 (leucine rich repeats and IQ motif containing 4)
- MAK (male germ cell associated kinase)
- MAPK1 (mitogen-activated protein kinase 1)
- MAPK11 (mitogen-activated protein kinase 11)
- MAPK12 (mitogen-activated protein kinase 12)
- MAPK13 (mitogen-activated protein kinase 13)
- MAPK15 (mitogen-activated protein kinase 15)
- MAPK3 (mitogen-activated protein kinase 3)
- MAPK6 (mitogen-activated protein kinase 6)
- MAPK7 (mitogen-activated protein kinase 7)
- MKNK2 (MAPK interacting serine/threonine kinase 2)
- MOK (MOK protein kinase)
- OXT (oxytocin/neurophysin I prepropeptide)
- PAK5 (p21 (RAC1) activated kinase 5)
- PAK6 (p21 (RAC1) activated kinase 6)
- PKN3 (protein kinase N3)
- PPP1R2 (protein phosphatase 1 regulatory inhibitor subunit 2)
- PPP1R2C (PPP1R2C family member C)
- PRKCB (protein kinase C beta)
- PRKCD (protein kinase C delta)
- PRKCE (protein kinase C epsilon)
- PRKCG (protein kinase C gamma)
- PRKCH (protein kinase C eta)
- PRKCI (protein kinase C iota)
- PRKCZ (protein kinase C zeta)
- RAPH1 (Ras association (RalGDS/AF-6) and pleckstrin homology domains 1)
- SHOC2 (SHOC2 leucine rich repeat scaffold protein)
- STK10 (serine/threonine kinase 10)
- STK25 (serine/threonine kinase 25)
- STK32A (serine/threonine kinase 32A)
- STK32B (serine/threonine kinase 32B)
- STK38 (serine/threonine kinase 38)
- WNK2 (WNK lysine deficient protein kinase 2)
- WNK4 (WNK lysine deficient protein kinase 4)

Genes annotated directly: involved in, IBA; IEA (56):
NIM1K, OXSR1, MAP4K5, SH2B2, MARK4, STK26, MAST1, PASK, SIK3, HASPIN, PDPK1, KALRN, MASTL, LOC119876011, LAX1, SGK3, TSSK5, NRG2, STK17B, NOD2, PRKD1, AVP, MAP4K2, STK39, DAPK3,
SH2B3, SIK1, MAST4, MAST3, MFHAS1, PRKAA1, PRKD3, MARK3, PPP1R1A, DAPK2, HUNK, TCL1B, IRAK2, SGK1, MARK2, DGKK, PPP1R1B, LRRK2, A0A8I3SCQ1, NOD1, MTCP1, NLK, WNK1, SRPK3, SH2B1,
LCP2, CILK1, MAST2, SH2D6, PRKD2, A0A8I3RYJ4

Genes annotated directly: involved in, IEA; IBA (5):
JAK1, JAK2, JAK3, PAG1, SH3BP5L

GO term: intracellular signal transduction
The process in which a signal is passed on to downstream components within the cell, which become activated themselves to further propagate the signal and finally trigger a change in the function or state of the cell.
Identifier: GO:0035556
Parent terms: is a signal transduction
Child terms with annotated genes: cell cycle checkpoint signaling (102); ER-nucleus signaling pathway (16); osmosensory signaling pathway (4); intracellular receptor signaling pathway (115); endoplasmic reticulum unfolded protein response (44); stress-activated protein kinase signaling cascade (10); TOR signaling (22); mitochondria-nucleus signaling pathway (1); hippo signaling (18); signal transduction in response to DNA damage (82); phosphatidylinositol-mediated signaling (22); protein kinase C signaling (3); signal transduction by p53 class mediator (39); intrinsic apoptotic signaling pathway (90); hypoxia-inducible factor-1alpha signaling pathway (2); intracellular signaling cassette (443)
